Gene list: UNK human tf ARCHS4 coexpression
Species: Homo sapiens
Database: Enrichr library ARCHS4 TFs Coexp
Set type: genes whose expression correlates most with the named gene across public RNA-seq samples
Resource: http://amp.pharm.mssm.edu/archs4

Genes (299):
AC011742.3, AC074121.4, ACIN1, AKAP8L, AKT1, ALG1L10P, ANAPC2, ANKRD52, ARFGAP1, ARHGDIA, ARHGEF1, ASXL1, ATN1, ATP13A1, ATXN2L, BAG6, BCOR, BRD2, BTBD2, CABIN1, CAPN15, CCAR2, CCDC124, CCDC97, CD96,
CDK16, CDK5RAP3, CDR2, CEP131, CHD3, CHERP, CHTF18, CHTF8, CIC, CICP14, CICP4, CIZ1, CLASRP, CNIH3, CNOT3, CNTROB, COPE, CPSF1, CPSF7, CREBBP, CROCC, CSK, CSNK1D, CSNK1G2, CUL9,
CYBC1, DAZAP1, DCAF15, DDX11, DDX39B, DDX54, DENND4B, DHX15, DHX30, DHX38, DIDO1, DLK1, DNM2, DOT1L, DUS1L, DVL2, DVL3, DYNC2I2, EDC4, EEF1G, EEF2, EGLN2, EML3, ENTPD2, EP400,
ERF, ESPL1, EWSR1, EXOC7, F10, FAAP100, FAM193A, FAM193B, FAM229A, FANCA, FBRS, FBRSL1, FBXL19, FOXP4, FUS, FZR1, GAK, GATAD2A, GGA3, GIGYF1, GK5, GNB2, GPS1, GRK2, GTF3C1,
GTPBP1, GTPBP6, H1-10, HAGHL, HCFC1, HDAC10, HES4, HGS, HMGB3P32, HNRNPK, HNRNPL, HNRNPUL1, HSD17B10, HSF1, IL17F, IL22, IL26, ILF3, INO80E, INPPL1, INTS1, INTS11, IPO4, KCTD20, KDM4B,
KDM5C, KHSRP, KLHL17, KMT2B, KMT2D, LDB1, LENG8, LIG1, LMBR1L, LRCH4, LRRC45, LTAP1, MAML1, MAN2C1, MAZ, MBD6, MBTPS1, MDC1, MED12, MED22, MED25, MEIKIN, MICAL1, MKS1, MLLT6,
MSI2, MTA1, MVB12B, MYBBP1A, NADSYN1, NCOR2, NDOR1, NEURL4, NONO, NUMA1, NUP188, NUP210, PACS1, PBX2, PCNX3, PFKL, PKD1P1, PKD1P6, PKN1, PLCG1, PLXNA1, POLD1, POLE, POLR2E, POM121,
PPP1R12C, PPP5C, PPP6R1, PRCC, PRKCSH, PRPF31, PRPF8, PRR12, PRR14, PRRC2A, PRRC2B, PSME1, PTBP1, PTBP1P, PTOV1, PTPRS, RABL6, RAI1, RALY, RAVER1, RBM10, RBM14, RECQL4, REPIN1, REXO1,
RHOT2, RING1, RNF40, RNF44, RNPS1, RP11-1212A22.1, RP11-472I20.5, RP11-544O24.2, RP11-665C16.1, RP11-747H12.7, RP11-958N24.1, RP4-738P11.3, RP4-781L3.1, RPS2P44, RPTOR, SAFB, SBF1, SCAF1, SCRIB, SEC16A, SEPTIN9, SETD1A, SETD1B, SETDB1, SF1,
SF3A2, SGTA, SIN3B, SMARCA4, SMARCB1, SMARCD1, SMG5, SMPD4, SNAPC4, SNRNP200, SNRNP70, SNRPA, SNRPB, SPEN, SPHK2, SRCAP, SREBF2, SRRM2, SRRT, STRN4, SUPT6H, SYMPK, SYNGAP1, TAB1, TAF1C,
TAF6, TAOK2, TBC1D25, TCF3, TELO2, TMEM14DP, TMEM222, TMEM259, TMEM94, TNRC18, TONSL, TRABD, TRAPPC10, TRIM28, TRIR, TRRAP, TSC2, TTC5, TUBGCP6, U2AF2, UBA1, UBAP2L, UBQLN4, UBTF, ULK1,
USF2, USP19, USP20, WASH2P, WASH5P, WDR46, WDR5, WDR6, WIZ, XAB2, XRCC3, ZBTB12, ZBTB17, ZC3H7B, ZMIZ2, ZNF316, ZNF502, ZNF512B, ZNF592, ZNF598, ZNF628, ZNF687, ZNF768, ZNF865
